juvenile absence epilepsy 1
Danio rerio, Alliance of Genome Resources disease annotations

A juvenile absence epilepsy that has material basis in heterozygous mutation in EFHC1 on 6p12.2.

Identifier: DOID:0111324
Synonyms: EJA1; JAE1
Parent terms: is a juvenile absence epilepsy
Evidence codes: IEA electronic annotation

Associated genes (1):
- efhc1 (EF-hand domain containing 1): implicated via orthology, IEA based on EFHC1 (Hsa)
